Organism: Sus scrofa
Source: Gene Ontology annotations
Aspect: biological process
Evidence codes: IEA electronic annotation

Genes annotated directly (1):
- ITPR1 (inositol 1,4,5-trisphosphate receptor type 1): involved in, IEA

Further genes annotated to more specific terms (7):
CCL3L1 RYR1 RYR2 RYR3 TMEM38A TMEM38B TRDN

GO term: release of sequestered calcium ion into cytosol by endoplasmic reticulum
The directed movement of calcium ion from endoplasmic reticulum to cytosol.
Identifier: GO:1903514
Parent terms: is a release of sequestered calcium ion into cytosol
Child terms with annotated genes: release of sequestered calcium ion into cytosol by sarcoplasmic reticulum (7)
